# Lipidoses

Organism: Homo sapiens
Source: Comparative Toxicogenomics Database

Marker or mechanism genes (19):
- AP1S1 (adaptor related protein complex 1 subunit sigma 1): PMID 17175557
- ASAH1 (N-acylsphingosine amidohydrolase 1): PMID 15342952, 16919414
- ASNS (asparagine synthetase (glutamine-hydrolyzing)): PMID 17175557
- DEPP1 (DEPP autophagy regulator 1): PMID 15342952, 16919414, 17175557
- FABP1 (fatty acid binding protein 1): PMID 15342952, 16919414
- FADS2 (fatty acid desaturase 2): PMID 21123845
- FNDC4 (fibronectin type III domain containing 4): PMID 15342952, 16919414, 17175557
- GDPD3 (glycerophosphodiester phosphodiesterase domain containing 3): PMID 15342952, 16919414, 17175557
- HPN (hepsin): PMID 15342952, 16919414
- INHBE (inhibin subunit beta E): PMID 17175557
- LSS (lanosterol synthase): PMID 15342952, 16919414
- NR0B2 (nuclear receptor subfamily 0 group B member 2): PMID 15342952, 16919414, 17175557
- NUPR1 (nuclear protein 1, transcriptional regulator): PMID 17175557
- PPARG (peroxisome proliferator activated receptor gamma): PMID 21123845
- SCD (stearoyl-CoA desaturase): PMID 21123845
- SERPINA3 (serpin family A member 3): PMID 15342952, 16919414, 17175557
- SLC2A3 (solute carrier family 2 member 3): PMID 15342952, 16919414
- TAGLN (transgelin): PMID 15342952, 16919414, 17175557
- WIPI1 (WD repeat domain, phosphoinositide interacting 1): PMID 15342952, 16919414, 17175557

Identifier: MESH:D008064
